Organism: Mus musculus
Source: Alliance of Genome Resources disease annotations
Evidence codes: IEA electronic annotation

Associated genes (1):
- Dhdds (dehydrodolichyl diphosphate synthase): implicated via orthology, IEA based on DHDDS (Hsa)

Disease: developmental delay and seizures with or without movement abnormalities
A syndromic intellectual disability characterized by global developmental delay, variable intellectual disability, and early-onset seizures with a myoclonic component that has material basis in heterozygous mutation in the DHDDS gene on chromosome 1p36.
Identifier: DOID:0080473
Synonyms: DEDSM
Parent terms: is a autosomal dominant disease; is a syndromic intellectual disability; is a epilepsy
